GO term: mesenchymal cell proliferation involved in lung development
Species: Bos taurus
Database: Gene Ontology annotations
Description: The multiplication or reproduction of cells, resulting in the expansion of a mesenchymal cell population that contributes to the progression of the lung over time. A mesenchymal cell is a cell that normally gives rise to other cells that are organized as three-dimensional masses, rather than sheets.
Identifier: GO:0060916
Parent terms: is a mesenchymal cell proliferation; part of lung development
Aspect: biological process
Evidence codes: IEA electronic annotation

Genes annotated directly (1):
- TBX2 (T-box transcription factor 2): involved in, IEA
